Transcription factor: EBF1 (EBF transcription factor 1)
Species: Homo sapiens
Database: ChEA3 tissue library, lung
Content: genes co-expressed with the factor in samples of this tissue

Co-expressed genes (300):
ABC7-42418200C9.1, AC083899.1, RNF150, CPEB1, FOXB1, SLC25A48, CTD-2062F14.2, RPS2P45, RPS3AP46, SENP2, CELF5, DAW1, ALG14, GCM1, GPLD1, ZNF286B, SLC4A1, CDKL1, FAM76A, EMX2, CCNC, ZNF66, MSX1, NOVA1, OPRK1,
SYCP3, SLC30A7, SCUBE1, BROX, CELF4, BAG4, AMER3, USP27X, IBA57, KLLN, MTHFD2P1, ZNF333, MDGA2, TCEANC, CCNDBP1, ZNF284, GPR35, RP11-503N18.5, DPP6, ATP8A2, ZNF414, PPARA, ADAMTS18, SFI1, AC002429.5,
ADRB1, PTGIR, AC091493.1, EFR3B, ZNF285, USF1, ZNF578, ARK2C, GPATCH2, RND2, SULT1A1, FAM110D, ZNF688, RP5-928E24.4, PPIL6, PCDHB1, RIPPLY3, SLC26A4, RASA4B, TMPRSS11B, RHD, OR8B5P, BCL10, POM121L9P, DSTNP1,
CRB1, AC004386.4, HMGN1P14, RP1-296G17.3, LYPD4, LRRC37A, TBR1, FGF18, FBXL17, FKBP9P1, AFMID, PAX5, EMCN, NIFKP4, SRGAP2B, HS3ST3B1, PPIAL4G, ZNF652, CSF2RA, FOXI2, FGF8, DCUN1D3, RP11-113I24.1, SLITRK2, SIX3,
GPR85, SYT12, IFNL3P1, CNR2, AC008686.1, AICDA, RAB30, MYH7B, RP11-350G24.2, RP5-994D16.11, STAR, KB-1980E6.2, FIS1, RP11-628J14.1, GAN, GRIA4, AC073055.2, PDGFA, FMR1, ARIH1, SUZ12P1, MIR9-1HG, ELAVL3, SERAC1, FAM110B,
ZNF268, PGBD4, CDH4, GXYLT2, BCDIN3D, HINT3, ICA1L, FOXP2, MON1B, TOX4, LGI1, CACNG2, MAPKBP1, SYT14, RP11-43P5.1, RP11-93O17.2, ACVR2A, TCEANC2, LILRA5, ANKS1B, KXD1, KCNJ3, AC074141.3, IL1RAPL1, GRM3,
DCAKD, ZNF492, RP11-329N22.2, PCBD2, TIAL1, MS4A2, KIAA1210, PCDHGB6, RP11-638L3.4, ADPRHL1, MOBP, DPF3, CICP27, ARHGAP44, TRIM72, RPLP0P2, PAK5, KLF15, CFAP251, CNKSR2, LMO3, SDC3, PCNX2, RNASEH2B, ASGR1,
UBTFL11, DNAJB5P1, ETV3, DR1, SPMIP5, RP11-354K4.1, TRMT9B, ERCC4, CHST5, RP11-334E6.2, SCLY, MYOG, PPM1N, GDF7, LRRC4C, RPGRIP1, TRIM38, ZNF483, TTC39C, ANKS4B, BTBD9, ZSWIM1, TLCD2, FAM234B, NTNG2,
PCDH9, RSRC1, PRCP, RBBP8P1, TNFRSF13C, WNT3, ARID3A, FBXO48, ADNP, ACVR2B, LPIN3, THRB, ADCYAP1R1, U2AF1L4, RAD52, BPNT1, NTNG1, MAS1, ERLIN2, EXOSC6, MICA, TMEM41A, BAP1, RP11-350E12.5, LMOD2,
GPM6B, UBE3D, FUT2, GDPGP1, NPFFR1, CTSLP2, LLNLF-187D8.1, ANKRD34A, RP11-123C21.2, AHDC1, HTATSF1P1, NOVA2, AC092638.2, FANCD2, PEAK3, CDH13, C2orf68, NOS1AP, ENPP1, DAAM1, KANK1, ZNF705D, LMX1A, CACNA1E, RP11-252A24.2,
ZNF546, AFF2, CCDC170, ATP7A, AL513523.1, AL513523.2, ZNF100, PAK3, PCDH17, CCL16, SKIDA1, RP1-34L19.1, ZNF320, FADS3, TIMM50, NKX3-1, RP11-473P24.2, AQR, CHRD, SLC2A4, KLHL30, AC004019.10, FGF12, SCRG1, PLXDC1,
NEUROD1, GAD2, SRSF6, IL5RA, RIN2, RAB2B, TRIM41, SEC63P2, OSBPL6, NMD3, IGF1, PSD4, DNASE1, CYCSP35, NKAP, SLC60A2P1, TRPM4, TEDDM1, RREB1, PARD6B, OR5H1, MYO9A, SLC15A1, RPS6P21, H2BC26
